Gene list: Homologous Chromosome Pairing at Meiosis (GO:0007129)
Species: Homo sapiens
Database: Enrichr library GO Biological Process 2026
Set type: genes annotated to a Gene Ontology biological process
Resource: http://www.geneontology.org/

Genes (35):
- ANKRD31 (ankyrin repeat domain 31)
- BAG6 (BAG cochaperone 6)
- C1orf146 (chromosome 1 open reading frame 146)
- DMC1 (DNA meiotic recombinase 1)
- FANCD2 (FA complementation group D2)
- HORMAD1 (HORMA domain containing 1)
- HORMAD2 (HORMA domain containing 2)
- IHO1 (interactor of HORMAD1 1)
- KASH5 (KASH domain containing 5)
- M1AP (meiosis 1 associated protein)
- MAJIN (membrane anchored junction protein)
- MEI4 (meiotic double-stranded break formation protein 4)
- MEIOB (meiosis specific with OB-fold)
- MND1 (meiotic nuclear divisions 1)
- P3H4 (prolyl 3-hydroxylase family member 4 (inactive))
- PRDM9 (PR/SET domain 9)
- PSMC3IP (PSMC3 interacting protein)
- RNF212 (ring finger protein 212)
- RNF212B (ring finger protein 212B)
- SHOC1 (shortage in chiasmata 1)
- SIRT7 (sirtuin 7)
- STAG3 (STAG3 cohesin complex component)
- SYCE1 (synaptonemal complex central element protein 1)
- SYCE2 (synaptonemal complex central element protein 2)
- SYCE3 (synaptonemal complex central element protein 3)
- SYCP1 (synaptonemal complex protein 1)
- SYCP2 (synaptonemal complex protein 2)
- SYCP3 (synaptonemal complex protein 3)
- TERB1 (telomere repeat binding bouquet formation protein 1)
- TERB2 (telomere repeat binding bouquet formation protein 2)
- TEX11 (testis expressed 11)
- TEX12 (testis expressed 12)
- TEX15 (testis expressed 15, meiosis and synapsis associated)
- TRIP13 (thyroid hormone receptor interactor 13)
- ZCWPW1 (zinc finger CW-type and PWWP domain containing 1)
